GO term: negative regulation of blood circulation
Species: Sus scrofa
Database: Gene Ontology annotations
Description: Any process that stops, prevents or reduces the frequency, rate or extent of blood circulation.
Identifier: GO:1903523
Synonyms: down regulation of blood circulation; down-regulation of blood circulation; downregulation of blood circulation
Parent terms: is a negative regulation of multicellular organismal process; is a regulation of blood circulation
Regulates: negatively regulates blood circulation
Child terms with annotated genes: negative regulation of heart contraction (6)
Aspect: biological process
Evidence codes: IEA electronic annotation

Genes annotated directly (1):
- AGER (advanced glycosylation end-product specific receptor): involved in, IEA

Further genes annotated to more specific terms (6):
ADRB3, FKBP1B, GRK2, PLN, RNLS, SRI
